# Ganglioglioma

Organism: Homo sapiens
Source: Enrichr library DisGeNET
Set type: genes associated with a disease
Resource: https://www.disgenet.org

Genes (60):
- PNOC (prepronociceptin)
- IDH2 (isocitrate dehydrogenase (NADP(+)) 2)
- MNAT1 (MNAT1 component of CDK activating kinase)
- MVP (major vault protein)
- REG1A (regenerating family member 1 alpha)
- KIAA1549 (KIAA1549)
- CDKN2D (cyclin dependent kinase inhibitor 2D)
- DAB1 (DAB adaptor protein 1)
- MIR217 (microRNA 217)
- CDK5 (cyclin dependent kinase 5)
- ANXA1 (annexin A1)
- DCX (doublecortin)
- TP53 (tumor protein p53)
- TNR (tenascin R)
- CCNA2 (cyclin A2)
- AFP (alpha fetoprotein)
- EHMT1 (euchromatic histone lysine methyltransferase 1)
- GCHFR (GTP cyclohydrolase I feedback regulator)
- SMARCB1 (SWI/SNF related BAF chromatin remodeling complex subunit B1)
- EPHB2 (EPH receptor B2)
- FCN2 (ficolin 2)
- GRM5 (glutamate metabotropic receptor 5)
- MTOR (mechanistic target of rapamycin kinase)
- GFAP (glial fibrillary acidic protein)
- AR (androgen receptor)
- RELN (reelin)
- TSC1 (TSC complex subunit 1)
- SGSM3 (small G protein signaling modulator 3)
- C20orf181 (chromosome 20 putative open reading frame 181)
- SLC1A1 (solute carrier family 1 member 1)
- IL12A (interleukin 12A)
- TAS2R63P (taste 2 receptor member 63, pseudogene)
- LIF (LIF interleukin 6 family cytokine)
- CD34 (CD34 molecule)
- F9 (coagulation factor IX)
- STK11 (serine/threonine kinase 11)
- TSC2 (TSC complex subunit 2)
- CDK4 (cyclin dependent kinase 4)
- CDKN2A (cyclin dependent kinase inhibitor 2A)
- IL23A (interleukin 23 subunit alpha)
- GRIN2A (glutamate ionotropic receptor NMDA type subunit 2A)
- FGFR3 (fibroblast growth factor receptor 3)
- S100A1 (S100 calcium binding protein A1)
- SYP (synaptophysin)
- HGF (hepatocyte growth factor)
- CDK5R1 (cyclin dependent kinase 5 regulatory subunit 1)
- DMBT1 (deleted in malignant brain tumors 1)
- S100B (S100 calcium binding protein B)
- GRIN1 (glutamate ionotropic receptor NMDA type subunit 1)
- CDK1 (cyclin dependent kinase 1)
- UPK3B (uroplakin 3B)
- EGFR (epidermal growth factor receptor)
- BRAF (B-Raf proto-oncogene, serine/threonine kinase)
- MAPK1 (mitogen-activated protein kinase 1)
- AGER (advanced glycosylation end-product specific receptor)
- CCNB1 (cyclin B1)
- DIAPH2 (diaphanous related formin 2)
- CDCA5 (cell division cycle associated 5)
- IDH1 (isocitrate dehydrogenase (NADP(+)) 1)
- PDIK1L (PDLIM1 interacting kinase 1 like)
